breast carcinoma in situ
Homo sapiens, Alliance of Genome Resources disease annotations

An in situ carcinoma that is located in the breast.

Identifier: DOID:8791
Synonyms: carcinoma in situ of breast; non-infiltrating carcinoma of breast
Parent terms: is a breast carcinoma; is a in situ carcinoma
Child terms with annotated genes: ductal carcinoma in situ (47); mammary Paget's disease (1)
Evidence codes: IAGP association of genotype and phenotype

Associated genes (1):
- IGF2R (insulin like growth factor 2 receptor): implicated, IAGP PMID:8649861

Further genes annotated to more specific terms (47):
- BIRC5 (baculoviral IAP repeat containing 5)
- PAK2 (p21 (RAC1) activated kinase 2)
- SOCS1 (suppressor of cytokine signaling 1)
- TOP2A (DNA topoisomerase II alpha)
- RB1 (RB transcriptional corepressor 1)
- ANXA1 (annexin A1)
- BNIP3 (BCL2 interacting protein 3)
- CCND1 (cyclin D1)
- TFF1 (trefoil factor 1)
- CASP6 (caspase 6)
- ANG (angiogenin)
- BCL2 (BCL2 apoptosis regulator)
- TP53 (tumor protein p53)
- HOXB13 (homeobox B13)
- VEGFA (vascular endothelial growth factor A)
- PRKCA (protein kinase C alpha)
- PTGS2 (prostaglandin-endoperoxide synthase 2)
- MMP9 (matrix metallopeptidase 9)
- SOCS3 (suppressor of cytokine signaling 3)
- SRC (SRC proto-oncogene, non-receptor tyrosine kinase)
- AKR1C3 (aldo-keto reductase family 1 member C3)
- HIF1A (hypoxia inducible factor 1 subunit alpha)
- ERBB2 (erb-b2 receptor tyrosine kinase 2)
- ST14 (ST14 transmembrane serine protease matriptase)
- AR (androgen receptor)
- TERT (telomerase reverse transcriptase)
- MMP2 (matrix metallopeptidase 2)
- CCND2 (cyclin D2)
- NOTCH4 (notch receptor 4)
- TIMP2 (TIMP metallopeptidase inhibitor 2)
- FOSL1 (FOS like 1, AP-1 transcription factor subunit)
- PTK2 (protein tyrosine kinase 2)
- TIMP4 (TIMP metallopeptidase inhibitor 4)
- BRCA1 (BRCA1 DNA repair associated)
- PTGES (prostaglandin E synthase)
- ERBB4 (erb-b2 receptor tyrosine kinase 4)
- ERBB3 (erb-b2 receptor tyrosine kinase 3)
- AREG (amphiregulin)
- FLT1 (fms related receptor tyrosine kinase 1)
- SOCS2 (suppressor of cytokine signaling 2)
- STAT5A (signal transducer and activator of transcription 5A)
- RELA (RELA proto-oncogene, NF-kB subunit)
- PGR (progesterone receptor)
- BRCA2 (BRCA2 DNA repair associated)
- TYMP (thymidine phosphorylase)
- CDKN1A (cyclin dependent kinase inhibitor 1A)
- KLK10 (kallikrein related peptidase 10)
